fostamatinib
Homo sapiens, DrugCentral

Targets (4):
- ADORA3 (adenosine A3 receptor): inhibitor; pIC50 7.092; gpcr
- RET (ret proto-oncogene): inhibitor; pIC50 8.3; kinase
- SYK (spleen associated tyrosine kinase): inhibitor; mechanism of action; pIC50 7.387; kinase
- KDR (kinase insert domain receptor): pKd 7.16; kinase
